PWWP3A (Homo sapiens): relations recorded in curated interaction databases

PWWP3A interacts with ARL4D (BioGRID) [PMID 35844135]; BAG3 (BioGRID) [PMID 23824909]; BAIAP2L1 (IntAct/BioGRID) [PMID 28514442, 33961781]; CCT8L2 (BioGRID) [PMID 33961781]; CDH23 (BioGRID) [PMID 33961781]; CDK7 (BioGRID) [PMID 36042349]; CEP55 (IntAct/BioGRID) [PMID 25416956]; CUL5 (BioGRID) [PMID 21145461]; ELAVL1 (BioGRID) [PMID 19322201]; FEM1A (BioGRID) [PMID 33961781]; GOPC (IntAct/BioGRID) [PMID 25416956]; GSTO2 (BioGRID) [PMID 25416956]; H3C13 (BioGRID) [PMID 21720545]; H3C14 (BioGRID) [PMID 21720545]; H3C15 (BioGRID) [PMID 21720545]; HNRNPCL2 (BioGRID) [PMID 33961781]; KLK1 (BioGRID) [PMID 33961781]; MDC1 (IntAct/BioGRID) [PMID 29656893]; MEOX2 (BioGRID) [PMID 25416956]; MKI67 (IntAct/BioGRID) [PMID 26949251]; MYC (BioGRID) [PMID 36424410]; NMNAT2 (BioGRID) [PMID 33961781]; PCDHB6 (BioGRID) [PMID 33961781]; PPFIBP1 (BioGRID) [PMID 33961781]; PPP1R15A (IntAct/BioGRID) [PMID 28514442, 33961781].
PWWP3A interacts with PSMA3 (BioGRID) [PMID 25416956]; PTGES3 (BioGRID) [PMID 33961781]; RMDN1 (BioGRID) [PMID 33961781]; SMC6 (IntAct/BioGRID) [PMID 26496610, 28514442, 33961781]; SMPD3 (BioGRID) [PMID 33961781]; ZNG1A (BioGRID) [PMID 26186194, 33961781]; ZNG1B (BioGRID) [PMID 33961781].